Set: PMC5355056-oncotarget-08-12800-s002.xls-Sheet1-Table 1 List Of The AR Corepressor esiRNAs And Their cDNA Target Sequences AR
Species: Homo sapiens
Database: Enrichr library Rummagene transcription factors
Study: PMC5355056
Set type: gene sets mined from supplementary tables of open-access papers
Resource: https://rummagene.com/

Genes (24):
- HDAC1 (histone deacetylase 1)
- COPS2 (COP9 signalosome subunit 2)
- HDAC6 (histone deacetylase 6)
- HNRNPA1L2 (heterogeneous nuclear ribonucleoprotein A1 like 2)
- HNRNPA1L3 (heterogeneous nuclear ribonucleoprotein A1 like 3)
- CALR (calreticulin)
- HDAC7 (histone deacetylase 7)
- HDAC8 (histone deacetylase 8)
- KAT7 (lysine acetyltransferase 7)
- FRS2 (fibroblast growth factor receptor substrate 2)
- APPBP2 (amyloid beta precursor protein binding protein 2)
- ZNF318 (zinc finger protein 318)
- NCOR1 (nuclear receptor corepressor 1)
- TLE5 (TLE family member 5, transcriptional modulator)
- FOXH1 (forkhead box H1)
- NRIP1 (nuclear receptor interacting protein 1)
- HDAC9 (histone deacetylase 9)
- RACK1 (receptor for activated C kinase 1)
- HDAC3 (histone deacetylase 3)
- HDAC2 (histone deacetylase 2)
- NR0B1 (nuclear receptor subfamily 0 group B member 1)
- HNRNPA1 (heterogeneous nuclear ribonucleoprotein A1)
- SRY (sex determining region Y)
- NCOR2 (nuclear receptor corepressor 2)
